# negative regulation of lactation

Organism: Bos taurus
Source: Gene Ontology annotations
Aspect: biological process
Evidence codes: IDA direct assay; IMP mutant phenotype; TAS traceable author statement

Any process that stops, prevents or reduces the frequency, rate or extent of lactation.

Genes annotated directly (4):
- CSN2 (casein beta): involved in, IDA PMID:11045601; TAS PMID:19563620
- INS (insulin): involved in, IDA PMID:12018418; IDA (happens during lactation) PMID:12018418
- TNF (tumor necrosis factor): involved in, IMP PMID:24260367
- DRD2 (dopamine receptor D2): involved in, IMP PMID:23164222

Identifier: GO:1903488
Synonyms: down regulation of lactation; down-regulation of lactation; downregulation of lactation
Parent terms: is a negative regulation of secretion; is a negative regulation of developmental process; is a negative regulation of multicellular organismal process; is a regulation of lactation
Regulates: negatively regulates lactation
